# Lymphatic endothelial cell, Pancreas

Organism: Homo sapiens
Source: CellMarker 2.0
Tissue: Pancreas
Condition: normal

Marker genes (4):
- FLT4 (fms related receptor tyrosine kinase 4): experiment (PMID 33212097)
- PROX1 (prospero homeobox 1): experiment (PMID 33212097)
- PDPN (podoplanin): experiment (PMID 33212097)
- LYVE1 (lymphatic vessel endothelial hyaluronan receptor 1): experiment (PMID 33212097)

Cell Ontology: CL:0002138
Papers: Single-Nucleus and In Situ RNA-Sequencing Reveal Cell Topographies in the Human Pancreas. Gastroenterology 2020 (PMID 33212097)
